regulation of telomere maintenance
Canis lupus familiaris, Gene Ontology annotations

Any process that modulates the frequency, rate or extent of a process that affects and monitors the activity of telomeric proteins and the length of telomeric DNA.

Identifier: GO:0032204
Parent terms: is a regulation of chromosome organization; is a regulation of DNA metabolic process
Regulates: regulates telomere maintenance
Child terms with annotated genes: negative regulation of telomere maintenance (17); positive regulation of telomere maintenance (24); regulation of telomere maintenance via recombination (1); regulation of telomere capping (8); regulation of telomere maintenance via telomere lengthening (17); regulation of t-circle formation (4); regulation of telomere maintenance in response to DNA damage (11); regulation of telomeric loop disassembly (2)
Aspect: biological process
Evidence codes: IBA biological aspect of ancestor; IEA electronic annotation; ISS sequence or structural similarity

Genes annotated directly (2):
- MYC (MYC proto-oncogene, bHLH transcription factor): involved in, ISS
- YLPM1 (YLP motif containing 1): involved in, IBA; IEA

Genes annotated directly: involved in, IEA (9):
- A0A8I3NG29
- ERCC1 (ERCC excision repair 1, endonuclease non-catalytic subunit)
- HDAC8 (histone deacetylase 8)
- MCRS1 (microspherule protein 1)
- SLX1A (structure-specific endonuclease subunit SLX1A)
- SMG5 (SMG5 nonsense mediated mRNA decay factor)
- TERF2 (telomeric repeat binding factor 2)
- TERF2IP (TERF2 interacting protein)
- UPF1 (UPF1 RNA helicase and ATPase)

Further genes annotated to more specific terms (35):
- ACD (ACD shelterin complex subunit and telomerase recruitment factor)
- ACTR8 (actin related protein 8)
- ATM (ATM serine/threonine kinase)
- DHX36 (DEAH-box helicase 36)
- ERCC4 (ERCC excision repair 4, endonuclease catalytic subunit)
- EXOSC10 (exosome component 10)
- FBXO4 (F-box protein 4)
- GNL3 (G protein nucleolar 3)
- GNL3L (G protein nucleolar 3 like)
- INO80 (INO80 complex ATPase subunit)
- INO80C (INO80 complex subunit C)
- INO80D (INO80 complex subunit D)
- MRE11 (MRE11 homolog, double strand break repair nuclease)
- NABP2 (nucleic acid binding protein 2)
- NAT10 (N-acetyltransferase 10)
- NFRKB (nuclear factor related to kappaB binding protein)
- PIF1 (PIF1 5'-to-3' DNA helicase)
- POT1 (protection of telomeres 1)
- PPP1R10 (protein phosphatase 1 regulatory subunit 10)
- RAD50 (RAD50 double strand break repair protein)
- RTEL1 (regulator of telomere elongation helicase 1)
- RUVBL1 (RuvB like AAA ATPase 1)
- RUVBL2 (RuvB like AAA ATPase 2)
- SIRT6 (sirtuin 6)
- SLX4 (SLX4 structure-specific endonuclease subunit)
- STN1 (STN1 subunit of CST complex)
- TEN1 (TEN1 subunit of CST complex)
- TERF1 (telomeric repeat binding factor 1)
- TFPT (TCF3 fusion partner)
- TINF2 (TERF1 interacting nuclear factor 2)
- TNKS (tankyrase)
- TNKS2 (tankyrase 2)
- XRCC1 (X-ray repair cross complementing 1)
- XRCC5 (X-ray repair cross complementing 5)
- YY1 (YY1 transcription factor)
